Organism: Homo sapiens
Source: Harmonizome dataset CCLE Cell Line Gene Mutation Profiles
Set type: cell line
Association: gene-cell line associations by mutation of gene in cell line
Measurement: gene mutation by hybrid capture sequencing

Genes (271):
TLK1, PGR, UBE3B, CNTN6, EIF2AK4, SACS, RPS6KA5, GOLGA5, DNAH8, LMTK1, CHEK2, NSD2, ADGRB1, BCL11A, KSR1, BCL11B, LGR5, AKAP9, CHD8, COQ8A, NR1H2, CCL5, THBS3, PLK3, SEPTIN6,
VEGFA, GATA2, EP300, SIRT1, CARS1, KLK7, TGFBR2, ADGRG4, ITPR2, UBR5, HLF, CYB5R4, SMAD7, CILK1, CEP43, CRP, CSNK2A1, HORMAD1, TTN, HDAC4, MMP9, HSP90B1, ROBO2, HMMR, ADAMTSL3,
FLCN, CASP8, TRIP11, CLTCL1, ITGA5, AKAP12, ZBTB16, MINK1, WLS, MTMR11, BRSK1, PALB2, JAZF1, NCAM1, PIK3CB, PIK3C3, MARK1, SIRAL2, MSH6, HIPK3, MAP3K2, MKRN3, EPHA6, LNX2, HIPK2,
SLC22A3, TG, PEAK1, VEGFC, WNT1, XPC, LATS2, STK32A, OMD, ANAPC5, CSMD3, ILK, ZNF521, SMURF1, ZNF608, FANCG, C1QTNF12, ZMYM2, PDK4, CYLD, TNFSF11, AURKC, ECM1, GATA1, MAPKAPK5,
PAFAH1B2, NUMA1, FLI1, MECOM, NUDT10, PIK3C2B, MAST2, VPS13B, BCL6, HDAC6, PCM1, CAMKV, FLT4, MAP3K4, PMS1, CDX2, PARP1, CPAMD8, FLNA, CSPG4, CHD1, STAT5B, TTK, PIP4K2B, PTK6,
PLCG2, APC, PTPRC, MAP2K1, UNC79, KDM5A, TAF1, PRRX1, RASGRF2, ATM, RBL1, BRSK2, PLK2, MUTYH, GPR141, TRPS1, ALK, ALPK1, ARNT, PTPN11, GRIA3, PTPRT, CSNK2A2, FGFR1, MAP3K1,
AKT1, NFATC1, LRP1B, MRE11, EPHA5, CHD9, HCK, RPL22, STIL, AMZ2, TAOK1, THRAP3, RUNX1T1, HSP90AA1, TOP2A, PIK3CD, CCNT1, MYC, MAST4, ZNF217, CD40LG, ABL2, SULF2, EPHB4, ABI1,
ACVR2B, PAPPA, ITGB1, MAST3, TAOK3, ULK4, RAD50, STAT1, EDNRB, PTCH2, HIF1A, FN1, LTBR, ITGB4, HAPLN1, PKN1, WNK4, ACVR2A, TESK2, RPS6KB1, PDIK1L, KDM6A, MAP3K14, DAPK1, DNMT3B,
XPA, RNF130, RIF1, ADAM28, USP6, MTOR, ROBO1, CTBP2, GUCY2C, NFIA, ZFYVE9, RECQL4, ADGRB3, ATRX, AAK1, SIK2, KTN1, GPC3, CACNB2, RBPJ, MAML3, ALS2, DYRK1A, BIRC6, CHRNA5,
BLM, NIPBL, MAP3K5, WDHD1, CLK1, EPS15, KMT2C, FNBP1, PDCD1, KAT6A, STK31, TPO, CXCL9, BRAF, PRP4K, ADAMTS19, SLK, KDR, NUP98, FLNC, MCF2, P2RX7, CAD, CLK2, MSH3,
ETV1, PIP5K1B, CREBBP, FZD1, PTEN, DAXX, CAMK1D, RASA3, EPHA4, TP53BP1, TLR3, PRKDC, KALRN, INPP4B, TNIK, NRK, ATP10A, BAX, CDC42BPA, TP73, PAX3

Gene list: SNU520
cell line derived from stomach (Cancer Cell Line Encyclopedia)
